Organism: Homo sapiens
Source: Enrichr library BioPlex 2017
Set type: proteins that physically interact with the named protein or belong to its complex
Resource: http://bioplex.hms.harvard.edu/

Genes (15):
NPHP3, CHEK1, SUSD3, BMPR1A, PNPLA4, STK40, FGFR3, AREG, RAB34, MRPL16, ORC3, TNFRSF9, PML, GLIPR1L2, DCAF10

Gene set: SNX11
